Organism: Homo sapiens
Source: Harmonizome dataset WikiPathways Pathways
Set type: pathway

Genes (21):
- AIFM1 (apoptosis inducing factor mitochondria associated 1)
- APAF1 (apoptotic peptidase activating factor 1)
- BID (BH3 interacting domain death agonist)
- CASP2 (caspase 2)
- CASP3 (caspase 3)
- CASP6 (caspase 6)
- CASP7 (caspase 7)
- CASP8 (caspase 8)
- CASP9 (caspase 9)
- CYCS (cytochrome c, somatic)
- FADD (Fas associated via death domain)
- FAS (Fas cell surface death receptor)
- FASLG (Fas ligand)
- HSPA1A (heat shock protein family A (Hsp70) member 1A)
- HSPA1B (heat shock protein family A (Hsp70) member 1B)
- MAP3K1 (mitogen-activated protein kinase kinase kinase 1)
- MAPK10 (mitogen-activated protein kinase 10)
- NFKB1 (nuclear factor kappa B subunit 1)
- RIPK1 (receptor interacting serine/threonine kinase 1)
- TNF (tumor necrosis factor)
- TNFRSF1A (TNF receptor superfamily member 1A)

Set: Apoptosis Modulation by HSP70(Homo sapiens)
Link: http://www.wikipathways.org/instance/WP384_r67054
